laminin-423 trimer
Bos taurus, Gene Ontology annotations

A laminin complex composed of alpha4, beta2 and gamma3 polypeptide chains.

Identifier: GO:1990338
Synonyms: laminin-14 complex; laminin-423
Parent terms: is a laminin trimer
Aspect: cellular component
Evidence codes: IEA electronic annotation

Genes annotated directly (3):
- LAMA4 (laminin subunit alpha 4): part of, IEA
- LAMB2 (laminin, beta 2 (laminin S)): part of, IEA
- LAMC3 (laminin subunit gamma 3): part of, IEA
